Structure: trunk mesoderm anlage
Species: Drosophila melanogaster
Database: Alliance of Genome Resources curated wild-type expression
Description: A(n) anlage that develops into some trunk mesoderm.
Identifier: FBbt:00005436
Parent terms: is a developing embryonic structure; is a anlage; part of mesoderm anlage

Genes expressed here (73):
- l(3)neo38 (lethal (3) neo38): (embryonic stage 6, RNA in situ); (embryonic stage 5, RNA in situ); 1 more
- CG3036 (uncharacterized protein): (embryonic stage 6, RNA in situ); (embryonic stage 4, RNA in situ); 1 more
- twi (twist): (embryonic stage 6, RNA in situ); (embryonic stage 4, RNA in situ); 1 more
- sna (snail): (embryonic stage 6, RNA in situ); (embryonic stage 5, RNA in situ); 1 more
- en (engrailed): (embryonic stage 4, RNA in situ); (embryonic stage 5, RNA in situ); 1 more
- ftz (fushi tarazu): (embryonic stage 5, RNA in situ); (embryonic stage 4, RNA in situ); 1 more
- CG10479 (uncharacterized protein): (embryonic stage 6, RNA in situ); (embryonic stage 4, RNA in situ); 1 more
- ltl (larval translucida): (embryonic stage 6, RNA in situ); (embryonic stage 4, RNA in situ); 1 more
- Pka-C3 (Protein kinase, cAMP-dependent, catalytic subunit 3): (embryonic stage 6, RNA in situ); (embryonic stage 5, RNA in situ); 1 more
- Septin2 (Septin 2): (embryonic stage 5, RNA in situ); (embryonic stage 6, RNA in situ); 1 more
- eIF3j (eukaryotic translation initiation factor 3 subunit j): (embryonic stage 6, RNA in situ); (embryonic stage 5, RNA in situ); 1 more
- ara (araucan): (embryonic stage 5, RNA in situ); (embryonic stage 6, RNA in situ); 1 more
- wntD (wnt inhibitor of Dorsal): (embryonic stage 4, RNA in situ); (embryonic stage 6, RNA in situ); 1 more
- Fbxl7 (F-box and leucine-rich repeat protein 7): (embryonic stage 5, RNA in situ); (embryonic stage 6, RNA in situ); 1 more
- zfh1 (Zn finger homeodomain 1): (embryonic stage 6, RNA in situ); (embryonic stage 4, RNA in situ); 1 more
- trx (trithorax): (embryonic stage 6, RNA in situ); (embryonic stage 4, RNA in situ); 1 more
- Dfd (Deformed): (embryonic stage 5, RNA in situ); (embryonic stage 6, RNA in situ); 1 more
- prd (paired): (embryonic stage 5, RNA in situ); (embryonic stage 4, RNA in situ); 1 more
- Cyp310a1 (Cytochrome P450 310a1): (embryonic stage 4, RNA in situ) PMID:19289821; (embryonic stage 8, RNA in situ) PMID:19289821; 6 more
- CG31909 (uncharacterized protein): (embryonic stage 5, RNA in situ); (embryonic stage 4, RNA in situ); 1 more
- Rel (Relish): (embryonic stage 4, RNA in situ); (embryonic stage 6, RNA in situ); 1 more
- FoxL1 (Forkhead box L1): (embryonic stage 5, RNA in situ); (embryonic stage 6, RNA in situ); 1 more
- CG12177 (uncharacterized protein): (embryonic stage 4, RNA in situ); (embryonic stage 5, RNA in situ); 1 more
- CG13912 (uncharacterized protein): (embryonic stage 4, RNA in situ); (embryonic stage 5, RNA in situ); 1 more
- Ccdc85 (Ccdc85): (embryonic stage 6, RNA in situ); (embryonic stage 5, RNA in situ); 1 more
- eve (even skipped): (embryonic stage 4, RNA in situ); (embryonic stage 6, RNA in situ); 1 more
- GlcAT-P (Glucuronyltransferase P): (embryonic stage 5, RNA in situ); (embryonic stage 4, RNA in situ); 1 more
- Traf4 (TNF-receptor-associated factor 4): (embryonic stage 4, RNA in situ); (embryonic stage 6, RNA in situ); 1 more
- GEFmeso (Guanine nucleotide exchange factor in mesoderm): (embryonic stage 6, RNA in situ); (embryonic stage 4, RNA in situ); 1 more
- TfIIFalpha (Transcription factor IIFalpha): (embryonic stage 4, RNA in situ); (embryonic stage 5, RNA in situ); 1 more
- net (net): (embryonic stage 4, RNA in situ); (embryonic stage 5, RNA in situ); 1 more
- Egfr (Epidermal growth factor receptor): (embryonic stage 6, RNA in situ); (embryonic stage 4, RNA in situ); 1 more
- Xpc (Xeroderma pigmentosum, complementation group C): (embryonic stage 6, RNA in situ); (embryonic stage 5, RNA in situ); 1 more
- Cpr49Ac (Cuticular protein 49Ac): (embryonic stage 6, RNA in situ); (embryonic stage 4, RNA in situ); 1 more
- mael (maelstrom): (embryonic stage 6, RNA in situ); (embryonic stage 5, RNA in situ); 1 more
- Sry-beta (Serendipity beta): (embryonic stage 4, RNA in situ); (embryonic stage 6, RNA in situ); 1 more
- ktub (king tubby): (embryonic stage 6, RNA in situ); (embryonic stage 5, RNA in situ); 1 more
- ACOX1 (acyl-CoA oxidase 1): (embryonic stage 5, RNA in situ); (embryonic stage 4, RNA in situ); 1 more
- gukh (GUK-holder): (embryonic stage 5, RNA in situ); (embryonic stage 4, RNA in situ); 1 more
- tkv (thickveins): (embryonic stage 5, RNA in situ); (embryonic stage 4, RNA in situ); 1 more
- HLH54F (HLH54F): (embryonic stage 6, RNA in situ); (embryonic stage 4, RNA in situ); 1 more
- Septin5 (Septin 5): (embryonic stage 5, RNA in situ); (embryonic stage 6, RNA in situ); 1 more
- tin (tinman): (embryonic stage 4, RNA in situ); (embryonic stage 5, RNA in situ); 1 more
- RalGPS (Ral GEF with PH domain and SH3 binding motif): (embryonic stage 6, RNA in situ); (embryonic stage 4, RNA in situ); 1 more
- Pfrx (6-phosphofructo-2-kinase): (embryonic stage 5, RNA in situ); (embryonic stage 6, RNA in situ); 1 more
- Alh (Alhambra): (embryonic stage 5, RNA in situ); (embryonic stage 6, RNA in situ); 1 more
- slim (scruin like at the midline): (embryonic stage 5, RNA in situ); (embryonic stage 4, RNA in situ); 1 more
- Mdr49 (Multi drug resistance 49): (embryonic stage 4, RNA in situ); (embryonic stage 5, RNA in situ); 1 more
- CG32982 (uncharacterized protein): (embryonic stage 4, RNA in situ); (embryonic stage 5, RNA in situ); 1 more
- Rrp1 (Recombination repair protein 1): (embryonic stage 5, RNA in situ); (embryonic stage 4, RNA in situ); 1 more
- CBP (sarcoplasmic calcium-binding protein): (embryonic stage 4, RNA in situ); (embryonic stage 6, RNA in situ); 1 more
- tsh (teashirt): (embryonic stage 5, RNA in situ); (embryonic stage 6, RNA in situ); 1 more
- CG12730 (uncharacterized protein): (embryonic stage 5, RNA in situ); (embryonic stage 6, RNA in situ); 1 more
- dpn (deadpan): (embryonic stage 4, RNA in situ); (embryonic stage 5, RNA in situ); 1 more
- Desat1 (Desaturase 1): (embryonic stage 6, RNA in situ); (embryonic stage 4, RNA in situ); 1 more
- Asph (Aspartyl beta-hydroxylase): (embryonic stage 4, RNA in situ); (embryonic stage 6, RNA in situ); 1 more
- Diap1 (Death-associated inhibitor of apoptosis 1): (embryonic stage 6, RNA in situ); (embryonic stage 4, RNA in situ); 1 more
- Myc (Myc): (embryonic stage 6, RNA in situ); (embryonic stage 5, RNA in situ); 1 more
- CG10283 (uncharacterized protein): (embryonic stage 4, RNA in situ); (embryonic stage 6, RNA in situ); 1 more
- vls (valois): (embryonic stage 5, RNA in situ); (embryonic stage 6, RNA in situ); 1 more
- CG15628 (uncharacterized protein): (embryonic stage 6, RNA in situ); (embryonic stage 5, RNA in situ); 1 more
- Mes2 (Mesoderm-expressed 2): (embryonic stage 4, RNA in situ); (embryonic stage 6, RNA in situ); 1 more
- CR18166 (pseudo): (embryonic stage 5, RNA in situ); (embryonic stage 4, RNA in situ); 1 more
- CG43800 (uncharacterized protein): (embryonic stage 6, RNA in situ); (embryonic stage 5, RNA in situ); 1 more
- wgn (wengen): (embryonic stage 4, RNA in situ); (embryonic stage 6, RNA in situ); 1 more
- chrb (charybde): (embryonic stage 4, RNA in situ); (embryonic stage 5, RNA in situ); 1 more
- stumps (stumps): (embryonic stage 6, RNA in situ); (embryonic stage 5, RNA in situ); 1 more
- pxb (pxb): (embryonic stage 5, RNA in situ); (embryonic stage 6, RNA in situ); 1 more
- Tsp (Thrombospondin): (embryonic stage 11, RNA in situ) PMID:17482800
- atos (atossa): (embryonic stage 5, RNA in situ); (embryonic stage 4, RNA in situ); 1 more
- Ilp4 (Insulin-like peptide 4): (embryonic stage 6, RNA in situ); (embryonic stage 5, RNA in situ); 1 more
- hyx (hyrax): (embryonic stage 6, RNA in situ); (embryonic stage 4, RNA in situ); 1 more
- chn (charlatan): (embryonic stage 4, RNA in situ); (embryonic stage 5, RNA in situ); 1 more
